Relations of Homo sapiens SMG1P1 in curated interaction databases, through Pathway Commons

SMG1P1 interacts with VIRMA (BioGRID) [PMID 29507755].